Organism: Homo sapiens
Source: Harmonizome dataset HMDB Metabolites of Enzymes
Set type: metabolite
Association: protein-metabolite associations by manual literature curation
Measurement: association by literature curation

Genes (42):
- ABHD4 (abhydrolase domain containing 4, N-acyl phospholipase B)
- ATP10A (ATPase phospholipid transporting 10A (putative))
- ATP10B (ATPase phospholipid transporting 10B (putative))
- ATP10D (ATPase phospholipid transporting 10D (putative))
- ATP11A (ATPase phospholipid transporting 11A)
- ATP11B (ATPase phospholipid transporting 11B (putative))
- ATP11C (ATPase phospholipid transporting 11C (ATP11C blood group))
- ATP8A1 (ATPase phospholipid transporting 8A1)
- ATP8A2 (ATPase phospholipid transporting 8A2)
- ATP8B1 (ATPase phospholipid transporting 8B1)
- ATP8B2 (ATPase phospholipid transporting 8B2)
- ATP8B3 (ATPase phospholipid transporting 8B3)
- ATP8B4 (ATPase phospholipid transporting 8B4 (putative))
- ATP9A (ATPase phospholipid transporting 9A)
- CEPT1 (choline/ethanolamine phosphotransferase 1)
- NAPEPLD (N-acyl phosphatidylethanolamine phospholipase D)
- PEBP1 (phosphatidylethanolamine binding protein 1)
- PEBP4 (phosphatidylethanolamine binding protein 4)
- PEMT (phosphatidylethanolamine N-methyltransferase)
- PISD (phosphatidylserine decarboxylase)
- PLA2G10 (phospholipase A2 group X)
- PLA2G12B (phospholipase A2 group XIIB)
- PLA2G1B (phospholipase A2 group IB)
- PLA2G2D (phospholipase A2 group IID)
- PLA2G2E (phospholipase A2 group IIE)
- PLA2G2F (phospholipase A2 group IIF)
- PLA2G3 (phospholipase A2 group III)
- PLA2G4A (phospholipase A2 group IVA)
- PLA2G4B (phospholipase A2 group IVB)
- PLA2G5 (phospholipase A2 group V)
- PLA2G6 (phospholipase A2 group VI)
- PLD1 (phospholipase D1)
- PLD2 (phospholipase D2)
- PLD3 (phospholipase D family member 3)
- PLD4 (phospholipase D family member 4)
- PLSCR1 (phospholipid scramblase 1)
- PLSCR2 (phospholipid scramblase 2)
- PLSCR3 (phospholipid scramblase 3)
- PLSCR4 (phospholipid scramblase 4)
- PLSCR5 (phospholipid scramblase family member 5)
- PLTP (phospholipid transfer protein)
- SELENOI (selenoprotein I)

Gene list: PE(18:2(9Z,12Z)/18:3(6Z,9Z,12Z))
Link: http://www.hmdb.ca/metabolites/HMDB09094
